Organism: Rattus norvegicus
Source: Alliance of Genome Resources disease annotations
Evidence codes: IEA electronic annotation

Associated genes (1):
- Brwd1 (bromodomain and WD repeat domain containing 1): implicated via orthology, IEA based on BRWD1 (Hsa)

Disease: primary ciliary dyskinesia 51
A primary ciliary dyskinesia characterized by male infertility with markedly reduced progressive motility and multiple morphologic abnormalities of the flagella, chronic rhinosinusitis and bronchitis, and recurrent upper and lower respiratory infections that has material basis in homozygous or compound heterozygous mutation in the BRWD1 gene on chromosome 21q22. Situs abnormalities have been reported.
Identifier: DOID:0070764
Synonyms: BRWD1-related condition; CILD51
Parent terms: is a autosomal recessive disease; is a primary ciliary dyskinesia
